Organism: Homo sapiens
Source: miEAA, NPInter precursor

microRNAs (2):
hsa-mir-107, hsa-mir-6838

microRNA set: PARP16
